Organism: Mus musculus
Source: miEAA, miRPathDB WikiPathways mature

microRNAs (1):
- mmu-miR-133a-3p

microRNA set: G13 Signaling Pathway
